# lipid catabolic process

Organism: Pseudomonas aeruginosa PAO1
Source: Gene Ontology annotations
Aspect: biological process
Evidence codes: IBA biological aspect of ancestor; IEA electronic annotation

The chemical reactions and pathways resulting in the breakdown of lipids, compounds soluble in an organic solvent but not, or sparingly, in an aqueous solvent.

Genes annotated directly (2):
- PA3750 (hypothetical protein): involved in, IBA
- tesA (esterase TesA): involved in, IBA

Genes annotated directly: involved in, IEA (8):
fadA fadB lipH PA1640 PA3241 plcH plcN plpD

Further genes annotated to more specific terms (77):
- PA2794
- PA5371 (acyl-CoA thioesterase)
- PA4872 (hypothetical protein)
- PA2815 (acyl-CoA dehydrogenase)
- PA3741 (acyl-CoA thioesterase)
- atuD (citronellyl-CoA dehydrogenase)
- PA0845 (neutral ceramidase)
- pcaF (beta-ketoadipyl CoA thiolase)
- PA2347 (hypothetical protein)
- PA0276 (hypothetical protein)
- atuG (short-chain dehydrogenase)
- PA2940 (acyl-CoA thiolase)
- PA3586 (hydrolase)
- gcdH (glutaryl-CoA dehydrogenase)
- PA1022 (acyl-CoA dehydrogenase)
- liuR (liu genes regulator)
- PA3286 (3-oxoacyl-ACP synthase)
- PA0449 (acyl-CoA thioesterase)
- PA5325 (hypothetical protein)
- prpB (2-methylisocitrate lyase)
- PA0794 (aconitate hydratase)
- atuC (geranyl-CoA carboxylase subunit beta)
- atuA (hypothetical protein)
- liuC (gamma-carboxygeranoyl-CoA hydratase)
- PA5327 (oxidoreductase)
- liuA (isovaleryl-CoA dehydrogenase)
- PA1631 (acyl-CoA dehydrogenase)
- PA5089 (hypothetical protein)
- PA4994 (acyl-CoA dehydrogenase)
- atuR (atu genes repressor)
- PA3589 (acetyl-CoA acetyltransferase)
- PA1628 (3-hydroxyacyl-CoA dehydrogenase)
- acnA (aconitate hydratase)
- PA5326 (hypothetical protein)
- pldA (phospholipase D)
- PA3591 (enoyl-CoA hydratase)
- PA0793 (hypothetical protein)
- PA0745 (enoyl-CoA hydratase)
- PA2325 (hypothetical protein)
- PA3590 (3-hydroxyacyl-CoA dehydrogenase)
- PA2330 (hypothetical protein)
- PA4435 (acyl-CoA dehydrogenase)
- PA1821 (enoyl-CoA hydratase)
- PA1018 (hypothetical protein)
- PA2346 (hypothetical protein)
- liuE (3-hydroxy-3-isohexenylglutaryl-CoA/hydroxy-methylglutaryl-CoA lyase)
- atuF (geranyl-CoA carboxylase subunit alpha)
- PA0879 (acyl-CoA dehydrogenase)
- tesB (acyl-CoA thioesterase II)
- PA5324 (transcriptional regulator)
- PA3427 (short-chain dehydrogenase)
- PA5328 (mono-heme cytochrome C)
- atuE (isohexenylglutaconyl-CoA hydratase)
- PA4980 (enoyl-CoA hydratase)
- PA1535 (acyl-CoA dehydrogenase)
- PA1748 (enoyl-CoA hydratase)
- fadD1 (long-chain-fatty-acid--CoA ligase)
- PA1187 (acyl-CoA dehydrogenase)
- PA2550 (acyl-CoA dehydrogenase)
- PA1023 (short-chain dehydrogenase)
- PA2871 (hypothetical protein)
- PA5400 (electron transfer flavoprotein subunit alpha)
- phaD (poly(3-hydroxyalkanoic acid) depolymerase)
- PA1737 (3-hydroxyacyl-CoA dehydrogenase)
- PA2767 (enoyl-CoA hydratase)
- acnB (aconitate hydratase B)
- PA3454 (acyl-CoA thiolase)
- prpC (methylcitrate synthase)
- PA1240 (enoyl-CoA hydratase)
- liuD (methylcrotonyl-CoA carboxylase subunit alpha)
- PA2841 (enoyl-CoA hydratase)
- PA4995 (acyl-CoA dehydrogenase)
- PA2324 (hypothetical protein)
- PA1629 (enoyl-CoA hydratase)
- liuB (methylcrotonyl-CoA carboxylase subunit beta)
- prpD (2-methylcitrate dehydratase)
- etfA (electron transfer flavoprotein subunit alpha)

Identifier: GO:0016042
Synonyms: lipid breakdown; lipid catabolism; lipid degradation; lipolysis
Parent terms: is a lipid metabolic process; is a catabolic process
Child terms with annotated genes: isoprenoid catabolic process (14); fatty acid catabolic process (55); phospholipid catabolic process (2); glycolipid catabolic process (1); sphingolipid catabolic process (8); glycerolipid catabolic process (2)
